Therapeutic Target Database, clinical trial target

Drugs by highest clinical status
Phase 2: PQ-912 (inhibitor)
Investigative: PBD150 (inhibitor)

Function: Responsible for the biosynthesis of pyroglutamyl peptides. Has a bias against acidic and tryptophan residues adjacent to the N-terminal glutaminyl residue and a lack of importance of chain length after the second residue. Also catalyzes N-terminal pyroglutamate formation. In vitro, catalyzes pyroglutamate formation of N-terminally truncated form of APP amyloid-beta peptides [Glu-3]-beta-amyloid. May be involved in the N-terminal pyroglutamate formation of several amyloid-related plaque-forming peptides.
EC number: EC 2.3.2.5
Class: Acyltransferase
Synonyms: sQC; QPCT; QC; Glutamyl cyclase; GlutaminyltRNA cyclotransferase; Glutaminylpeptide cyclotransferase; EC
Gene: QPCT
Target: Glutaminyl cyclase (QPCT)
